glycine metabolic process
Bos taurus, Gene Ontology annotations

The chemical reactions and pathways involving glycine, aminoethanoic acid.

Identifier: GO:0006544
Synonyms: glycine metabolism
Parent terms: is a proteinogenic amino acid metabolic process
Child terms with annotated genes: glycine biosynthetic process (5); glycine catabolic process (7)
Aspect: biological process
Evidence codes: IBA biological aspect of ancestor; IDA direct assay; IEA electronic annotation; ISS sequence or structural similarity

Genes annotated directly (4):
- GLDC (glycine decarboxylase): involved in, IEA
- GLYAT (glycine-N-acyltransferase): involved in, IDA PMID:457678; IBA
- SHMT2 (serine hydroxymethyltransferase 2): involved in, IEA; ISS
- SHMT1 (serine hydroxymethyltransferase 1): involved in, ISS

Further genes annotated to more specific terms (9):
LOC132346346, GCAT, AGXT2, GCSH, THA1, AMT, A0A3Q1NNL4, E1BDC8, LOC614208
